telomerase RNA localization to Cajal body
Macaca mulatta, Gene Ontology annotations

A process in which telomerase RNA (TERC) is transported to, or maintained in, a Cajal body.

Identifier: GO:0090671
Parent terms: is a RNA localization to Cajal body; is a telomerase RNA localization
Aspect: biological process
Evidence codes: IEA electronic annotation

Genes annotated directly (1):
- WRAP53 (WD repeat containing antisense to TP53): involved in, IEA
